Organism: Mus musculus
Source: Alliance of Genome Resources curated wild-type expression
Aspect: anatomical structure

Genes expressed here (7):
- Aldh1a2 (aldehyde dehydrogenase family 1, subfamily A2): (TS22, RNA in situ) PMID:9106168; (TS21, RNA in situ) PMID:9106168
- Ccbe1 (collagen and calcium binding EGF domains 1): (TS13, RNA in situ) PMID:22252499
- Foxc1 (forkhead box C1): (TS13, RNA in situ) PMID:10474162
- Isl1 (ISL1 transcription factor, LIM/homeodomain): (TS13, RNA in situ) PMID:22252499
- Plpp3 (phospholipid phosphatase 3): (TS14, knock-in reporter) PMID:19123136; (TS13, knock-in reporter) PMID:19123136
- Sned1 (sushi, nidogen and EGF-like domains 1): (TS22, RNA in situ) PMID:15162516
- Tbx18 (T-box18): (TS17, RNA in situ) PMID:11118889

Structure: pericardio-peritoneal canal mesothelium
Identifier: EMAPA:16284
Parent terms: is a mesothelium; part of pericardio-peritoneal canal
